Disease: Ewings sarcoma
Species: Homo sapiens
Database: DisGeNET, curated associations
UMLS: C0553580
Class: Neoplastic Process

Associated genes (8):
- EWSR1 (EWS RNA binding protein 1): score 0.70; CTD, ORPHANET; 3 papers
- FLI1 (Fli-1 proto-oncogene, ETS transcription factor): score 0.60; CTD, ORPHANET; 3 papers
- EGR2 (early growth response 2): score 0.43; CTD; 1 papers
- ERG (ETS transcription factor ERG): score 0.40; ORPHANET; 0 papers
- ETV1 (ETS variant transcription factor 1): score 0.37; ORPHANET; 0 papers
- ETV4 (ETS variant transcription factor 4): score 0.36; ORPHANET; 0 papers
- STAG2 (STAG2 cohesin complex component): score 0.35; CGI; 0 papers
- CIZ1 (CDKN1A interacting zinc finger protein 1): score 0.31; CTD; 1 papers
